Panel: Kabuki syndrome
Organism: Homo sapiens
Source: PanelApp Australia gene panels (green: diagnostic grade; amber: borderline; red: low evidence)
This panel was developed and is maintained by VCGS.
Parent terms: is a Dysmorphic and congenital abnormality syndromes

Genes on the panel (9):
- CDK13 (cyclin dependent kinase 13): green, (monoallelic; Congenital heart defects, dysmorphic facial features, and intellectual developmental disorder, MIM#617360) PMID:29021403 PMID:29393965
- HNRNPK (heterogeneous nuclear ribonucleoprotein K): green, (monoallelic)
- KMT2D (lysine methyltransferase 2D): green, (monoallelic)
- KDM6A (lysine demethylase 6A): green, (x-linked)
- RAP1A (RAP1A, member of RAS oncogene family): amber, (monoallelic; Kabuki syndrome MONDO:0016512, RAP1A-related) PMID:26280580
- RAP1B (RAP1B, member of RAS oncogene family): amber, (monoallelic; Thrombocytopenia 1 with multiple congenital anomalies and dysmorphic facies, MIM# 620654; Kabuki-like syndrome) PMID:26280580
- ACTB (actin beta): green, (monoallelic)
- EBF3 (EBF transcription factor 3): green, (monoallelic)
- RLF (RLF zinc finger): amber, (monoallelic; Neurodevelopmental disorder, MONDO:0700092, RLF-related)
